Disease: peroxisome biogenesis disorder 5A
Species: Homo sapiens
Database: Rat Genome Database disease ontology annotations
Description: A Zellweger syndrome that has material basis in homozygous mutation in the PEX2 gene on chromosome 8q21.
Identifier: DOID:0080480
Synonyms: PBD5A; Peroxisome Biogenesis Disorder 5A (Zellweger)
Parent terms: is a peroxisomal biogenesis disorder; is a Zellweger syndrome
Evidence codes: IAGP association of genotype and phenotype

Genes annotated directly (1):
- PEX2 (peroxisomal biogenesis factor 2): IAGP from ClinVar; IAGP from OMIM; IAGP from ClinVar PMID:10528859; 4 more
